viable (part 20 of 28)
Candida albicans SC5314, Candida Genome Database phenotype annotations

The ability to grow under standard growth conditions. For S. cerevisiae, this means that visible colonies are formed from single cells on complete glucose medium (YPD) plates at 30 deg C under normal atmospheric conditions.

Identifier: APO:0000113
Parent terms: is a essentiality
Child terms with annotated genes: viable (caspofungin) (8); viable (L-lysine) (1); viable (fluconazole) (1); viable (adenine) (1)
Aspect: observable

Genes whose perturbation gives this phenotype, continued:
- HAC1: null, homozygous diploid, classical genetics PMID:36879823; null, homozygous diploid, classical genetics PMID:18602013; repressible, homozygous diploid, large-scale survey, under repressive conditions PMID:34764269; 1 more
- SHP1: null, homozygous diploid, classical genetics PMID:22542681; null, heterozygous diploid, large-scale survey PMID:17604452; null, haploid, large-scale survey, synthetic complete medium (SDC), 30 deg PMID:30377286; 1 more
- SOD5: null, homozygous diploid, classical genetics PMID:34289370; null, haploid, large-scale survey, synthetic complete medium (SDC), 30 deg PMID:30377286; null, homozygous diploid, classical genetics PMID:14617819; 4 more
- CHT2 (GPI-linked chitinase CHT2): null, haploid, large-scale survey, synthetic complete medium (SDC), 30 deg PMID:30377286; null, heterozygous diploid, classical genetics PMID:16214381; null, homozygous diploid, classical genetics PMID:19779551; 5 more
- SRS1: repressible, homozygous diploid, large-scale survey, under repressive conditions PMID:34764269
- AAT22: null, haploid, large-scale survey, synthetic complete medium (SDC), 30 deg PMID:30377286; null, homozygous diploid, systematic mutation set PMID:14663094
- CAALFM_CR04350CA: null, haploid, large-scale survey, synthetic complete medium (SDC), 30 deg PMID:30377286; null, homozygous diploid, systematic mutation set PMID:20543849
- CAALFM_C703230CA: null, haploid, large-scale survey, synthetic complete medium (SDC), 30 deg PMID:30377286
- CAALFM_C101940CA: repressible, homozygous diploid, large-scale survey, under repressive conditions PMID:34764269; null, homozygous diploid, systematic mutation set PMID:14663094
- CAALFM_C302630CA: null, haploid, large-scale survey, synthetic complete medium (SDC), 30 deg PMID:30377286
- CAALFM_C304540CA: null, heterozygous diploid, large-scale survey PMID:17604452; null, haploid, large-scale survey, synthetic complete medium (SDC), 30 deg PMID:30377286
- CRZ1: null, homozygous diploid, systematic mutation set PMID:20543849; null, homozygous diploid, systematic mutation set PMID:15964282; null, homozygous diploid, classical genetics PMID:16468987; 6 more
- MRP21: null, heterozygous diploid, large-scale survey PMID:17604452; repressible, homozygous diploid, large-scale survey, under repressive conditions PMID:34764269
- GAL102 (Gal102p): null, haploid, large-scale survey, synthetic complete medium (SDC), 30 deg PMID:30377286; null, homozygous diploid, classical genetics PMID:22114559; null, heterozygous diploid, large-scale survey PMID:17604452
- CAALFM_C303370CA: null, haploid, large-scale survey, synthetic complete medium (SDC), 30 deg PMID:30377286
- FOL3: null, heterozygous diploid, large-scale survey PMID:17604452
- CAALFM_CR05550CA: null, heterozygous diploid, large-scale survey PMID:17604452
- CAALFM_C505140WA: null, haploid, large-scale survey, synthetic complete medium (SDC), 30 deg PMID:30377286; null, heterozygous diploid, large-scale survey PMID:17604452
- RBR1: null, heterozygous diploid, classical genetics, wild-type growth rate PMID:15189998; null, haploid, large-scale survey, synthetic complete medium (SDC), 30 deg PMID:30377286; repressible, homozygous diploid, large-scale survey, under repressive conditions PMID:34764269; 1 more
- MNN12: null, haploid, large-scale survey, synthetic complete medium (SDC), 30 deg PMID:30377286; null, homozygous diploid, classical genetics PMID:23886038
- PWP2: null, heterozygous diploid, large-scale survey PMID:17604452
- CAALFM_C103050WA: null, heterozygous diploid, large-scale survey; null, haploid, large-scale survey, synthetic complete medium (SDC), 30 deg PMID:30377286
- CAALFM_C102970WA: null, haploid, large-scale survey, synthetic complete medium (SDC), 30 deg PMID:30377286; null, heterozygous diploid, large-scale survey PMID:17604452
- CYC1 (cytochrome c isoform 1): null, haploid, large-scale survey, synthetic complete medium (SDC), 30 deg PMID:30377286
- CAALFM_C200760CA: null, haploid, large-scale survey, synthetic complete medium (SDC), 30 deg PMID:30377286
- CAALFM_C602650CA: null, haploid, large-scale survey, synthetic complete medium (SDC), 30 deg PMID:30377286; null, heterozygous diploid, large-scale survey PMID:17604452
- KRE6 (beta-glucan synthesis-associated protein): null, heterozygous diploid, large-scale survey PMID:17604452; null, homozygous diploid, classical genetics PMID:39636210; repressible, heterozygous diploid, large-scale survey, one allele is deleted and the other is placed under repressible Tet promoter PMID:14507372; 1 more
- KCS1: null, heterozygous diploid, large-scale survey PMID:17604452; null, haploid, large-scale survey, synthetic complete medium (SDC), 30 deg PMID:30377286; null, homozygous diploid, systematic mutation set PMID:15964282
- HGC1: null, homozygous diploid, classical genetics PMID:15071502; repressible, homozygous diploid, large-scale survey, under repressive conditions PMID:34764269; null, haploid, large-scale survey, synthetic complete medium (SDC), 30 deg PMID:30377286; 1 more
- MNN23: null, haploid, large-scale survey, synthetic complete medium (SDC), 30 deg PMID:30377286; null, heterozygous diploid, large-scale survey PMID:17604452
- CAALFM_C700010CA: null, haploid, large-scale survey, synthetic complete medium (SDC), 30 deg PMID:30377286
- CAALFM_C304590WA: null, haploid, large-scale survey, synthetic complete medium (SDC), 30 deg PMID:30377286
- CAALFM_C503870CA: null, haploid, large-scale survey, synthetic complete medium (SDC), 30 deg PMID:30377286; repressible, homozygous diploid, large-scale survey, under repressive conditions PMID:34764269
- LKH1: null, heterozygous diploid, large-scale survey PMID:17604452; null, haploid, large-scale survey, synthetic complete medium (SDC), 30 deg PMID:30377286
- CAALFM_C103880CA: null, haploid, large-scale survey, synthetic complete medium (SDC), 30 deg PMID:30377286; null, heterozygous diploid, large-scale survey PMID:17604452
- CAALFM_C113790CA: null, homozygous diploid, systematic mutation set PMID:14663094; null, haploid, large-scale survey, synthetic complete medium (SDC), 30 deg PMID:30377286
- RNR3: null, haploid, large-scale survey, synthetic complete medium (SDC), 30 deg PMID:30377286
- RIA1: null, heterozygous diploid, large-scale survey PMID:17604452; repressible, heterozygous diploid, large-scale survey, one allele is deleted and the other is placed under repressible Tet promoter PMID:14507372
- DIT2: null, haploid, large-scale survey, synthetic complete medium (SDC), 30 deg PMID:30377286; null, homozygous diploid, classical genetics PMID:18663031
- BIO32: null, heterozygous diploid, large-scale survey PMID:17604452; null, haploid, large-scale survey, synthetic complete medium (SDC), 30 deg PMID:30377286
- MNN1 (Mnn1p): null, haploid, large-scale survey, synthetic complete medium (SDC), 30 deg PMID:30377286; null, homozygous diploid, classical genetics PMID:23886038
- UBP13: repressible, homozygous diploid, large-scale survey, under repressive conditions PMID:34764269; null, haploid, large-scale survey, synthetic complete medium (SDC), 30 deg PMID:30377286; null, heterozygous diploid, large-scale survey PMID:17604452
- CAALFM_C604550CA: null, haploid, large-scale survey, synthetic complete medium (SDC), 30 deg PMID:30377286
- ALG1: null, heterozygous diploid, large-scale survey PMID:17604452
- ECM39: null, heterozygous diploid, large-scale survey PMID:17604452; null, haploid, large-scale survey, synthetic complete medium (SDC), 30 deg PMID:30377286
- CAALFM_CR09110CA: null, heterozygous diploid, large-scale survey PMID:17604452
- SOL3: null, heterozygous diploid, large-scale survey PMID:17604452
- C7_02610C_A: null, haploid, large-scale survey, synthetic complete medium (SDC), 30 deg PMID:30377286
- CAALFM_CR08640CA: null, heterozygous diploid, large-scale survey PMID:17604452
- SPE3: null, heterozygous diploid, large-scale survey PMID:17604452
- CAALFM_C500810CA: null, haploid, large-scale survey, synthetic complete medium (SDC), 30 deg PMID:30377286; null, homozygous diploid, systematic mutation set PMID:20543849
- SIT4: null, heterozygous diploid, large-scale survey PMID:17604452; null, homozygous diploid, systematic mutation set PMID:20543849; null, homozygous diploid, classical genetics PMID:18708562; 1 more
- CAALFM_C305430WA: null, heterozygous diploid, large-scale survey PMID:17604452; null, haploid, large-scale survey, synthetic complete medium (SDC), 30 deg PMID:30377286
- CAALFM_C307900CA: null, haploid, large-scale survey, synthetic complete medium (SDC), 30 deg PMID:30377286
- RRT8: null, haploid, large-scale survey, synthetic complete medium (SDC), 30 deg PMID:30377286
- ALK8: null, heterozygous diploid, large-scale survey PMID:17604452; null, haploid, large-scale survey, synthetic complete medium (SDC), 30 deg PMID:30377286; repressible, heterozygous diploid, large-scale survey, one allele is deleted and the other is placed under repressible Tet promoter PMID:14507372; 1 more
- CAALFM_C209160WA: null, heterozygous diploid, large-scale survey PMID:17604452
- HXT5: null, homozygous diploid, classical genetics PMID:21414038
- ILV6: null, heterozygous diploid, large-scale survey PMID:17604452; null, haploid, large-scale survey, synthetic complete medium (SDC), 30 deg PMID:30377286
- VPS13: null, haploid, large-scale survey, synthetic complete medium (SDC), 30 deg PMID:30377286; null, heterozygous diploid, large-scale survey PMID:17604452
- ARP8: null, heterozygous diploid, large-scale survey PMID:17604452; null, haploid, large-scale survey, synthetic complete medium (SDC), 30 deg PMID:30377286
- CIT1: null, haploid, large-scale survey, synthetic complete medium (SDC), 30 deg PMID:30377286
- PDR17: null, heterozygous diploid, large-scale survey PMID:17604452; null, homozygous diploid, classical genetics PMID:17604452; null, haploid, large-scale survey, synthetic complete medium (SDC), 30 deg PMID:30377286
- PRN4: null, heterozygous diploid, large-scale survey PMID:17604452; null, haploid, large-scale survey, synthetic complete medium (SDC), 30 deg PMID:30377286; null, homozygous diploid, systematic mutation set PMID:20543849
- FAV3: repressible, homozygous diploid, large-scale survey, under repressive conditions PMID:34764269; null, haploid, large-scale survey, synthetic complete medium (SDC), 30 deg PMID:30377286; null, homozygous diploid, systematic mutation set PMID:20543849
- CAALFM_C111510CA: repressible, homozygous diploid, large-scale survey, under repressive conditions PMID:34764269; null, haploid, large-scale survey, synthetic complete medium (SDC), 30 deg PMID:30377286
- CAALFM_C700260CA: null, haploid, large-scale survey, synthetic complete medium (SDC), 30 deg PMID:30377286; null, homozygous diploid, systematic mutation set PMID:20543849
- RHA1: null, haploid, large-scale survey, synthetic complete medium (SDC), 30 deg PMID:30377286
- CAALFM_C201730WA: repressible, homozygous diploid, large-scale survey, under repressive conditions PMID:34764269
- CAALFM_CR10410CA: null, heterozygous diploid, large-scale survey PMID:17604452
- JLP11: null, heterozygous diploid, large-scale survey PMID:17604452; null, haploid, large-scale survey, synthetic complete medium (SDC), 30 deg PMID:30377286
- CAALFM_C203970WA: null, haploid, large-scale survey, synthetic complete medium (SDC), 30 deg PMID:30377286
- FRE3: null, heterozygous diploid, large-scale survey PMID:17604452; null, homozygous diploid, systematic mutation set PMID:20543849; null, haploid, large-scale survey, synthetic complete medium (SDC), 30 deg PMID:30377286
- GND1: null, heterozygous diploid, large-scale survey PMID:17604452
- CAALFM_C203890WA: repressible, homozygous diploid, large-scale survey, under repressive conditions PMID:34764269
- CAALFM_C400260WA: null, heterozygous diploid, large-scale survey PMID:17604452; null, homozygous diploid, systematic mutation set PMID:20543849; null, haploid, large-scale survey, synthetic complete medium (SDC), 30 deg PMID:30377286
- CAALFM_C405360CA: null, haploid, large-scale survey, synthetic complete medium (SDC), 30 deg PMID:30377286
- PMI1: null, heterozygous diploid, large-scale survey PMID:17604452; null, heterozygous diploid, classical genetics PMID:7785330; null, homozygous diploid, classical genetics PMID:7785330
- CAALFM_C202170WA (uncharacterized protein): null, haploid, large-scale survey, synthetic complete medium (SDC), 30 deg PMID:30377286
- CAALFM_C112180CA: null, haploid, large-scale survey, synthetic complete medium (SDC), 30 deg PMID:30377286
- PEX4: null, homozygous diploid, systematic mutation set PMID:20543849; null, haploid, large-scale survey, synthetic complete medium (SDC), 30 deg PMID:30377286
- CDC14: null, homozygous diploid, classical genetics PMID:16507592; null, heterozygous diploid, large-scale survey PMID:17604452
- CAALFM_C100200CA: null, haploid, large-scale survey, synthetic complete medium (SDC), 30 deg PMID:30377286
- CAALFM_C105660CA (uncharacterized protein): null, heterozygous diploid, large-scale survey PMID:17604452
- CAALFM_C502140CA: null, haploid, large-scale survey, synthetic complete medium (SDC), 30 deg PMID:30377286
- ZCF2: null, homozygous diploid, systematic mutation set PMID:20543849; null, haploid, large-scale survey, synthetic complete medium (SDC), 30 deg PMID:30377286; null, homozygous diploid, systematic mutation set PMID:15964282; 1 more
- CAALFM_C209590CA: null, heterozygous diploid, large-scale survey PMID:17604452; null, haploid, large-scale survey, synthetic complete medium (SDC), 30 deg PMID:30377286
- HSP21: null, homozygous diploid, classical genetics PMID:22685587; null, haploid, large-scale survey, synthetic complete medium (SDC), 30 deg PMID:30377286; repressible, homozygous diploid, large-scale survey, under repressive conditions PMID:34764269
- CAALFM_C200290WA: null, heterozygous diploid, large-scale survey PMID:17604452
- CAALFM_C208920WA: null, haploid, large-scale survey, synthetic complete medium (SDC), 30 deg PMID:30377286; null, homozygous diploid, systematic mutation set PMID:20543849
- LMO1: null, haploid, large-scale survey, synthetic complete medium (SDC), 30 deg PMID:30377286; null, homozygous diploid, classical genetics PMID:20444104
- RHD1: null, haploid, large-scale survey, synthetic complete medium (SDC), 30 deg PMID:30377286; null, homozygous diploid, classical genetics, rich medium, wild-type growth rate PMID:18234669
- KIP1: null, heterozygous diploid, large-scale survey PMID:17604452; null, homozygous diploid, classical genetics PMID:17573815
- RVS162: null, homozygous diploid, classical genetics PMID:19596778; null, heterozygous diploid, large-scale survey PMID:17604452; null, haploid, large-scale survey, synthetic complete medium (SDC), 30 deg PMID:30377286
- PDR16: null, haploid, large-scale survey, synthetic complete medium (SDC), 30 deg PMID:30377286; null, homozygous diploid, classical genetics PMID:16796687
- BET5: null, heterozygous diploid, large-scale survey PMID:17604452
- HAL9: null, homozygous diploid, classical genetics PMID:22073120; null, heterozygous diploid, classical genetics PMID:15590837; null, homozygous diploid, systematic mutation set PMID:14663094; 1 more
- CAALFM_C105370CA: null, heterozygous diploid, large-scale survey PMID:17604452; null, haploid, large-scale survey, synthetic complete medium (SDC), 30 deg PMID:30377286
- SEC4 (Rab family GTPase): null, heterozygous diploid, large-scale survey PMID:17604452
- THR1: null, haploid, large-scale survey, synthetic complete medium (SDC), 30 deg PMID:30377286; null, homozygous diploid, classical genetics PMID:20305003; null, heterozygous diploid, large-scale survey PMID:17604452
- EXM2: null, heterozygous diploid, large-scale survey PMID:17604452
- HAP31: null, haploid, large-scale survey, synthetic complete medium (SDC), 30 deg PMID:30377286; null, heterozygous diploid, large-scale survey PMID:17604452
- CAALFM_CR04240CA: null, heterozygous diploid, large-scale survey PMID:17604452; null, heterozygous diploid, classical genetics PMID:16607011
- CAALFM_C302080WA (uncharacterized protein): null, haploid, large-scale survey, synthetic complete medium (SDC), 30 deg PMID:30377286
- SIM1: null, homozygous diploid, classical genetics PMID:18001349
- SAP99: null, haploid, large-scale survey, synthetic complete medium (SDC), 30 deg PMID:30377286
- CPA1: null, haploid, large-scale survey, synthetic complete medium (SDC), 30 deg PMID:30377286; null, heterozygous diploid, large-scale survey PMID:17604452
- LYS21 (homocitrate synthase): null, haploid, large-scale survey, synthetic complete medium (SDC), 30 deg PMID:30377286; null, homozygous diploid, classical genetics PMID:20571912
- CAALFM_C307490WA: null, haploid, large-scale survey, synthetic complete medium (SDC), 30 deg PMID:30377286; null, heterozygous diploid, large-scale survey PMID:17604452
- CAALFM_C114270WA: null, haploid, large-scale survey, synthetic complete medium (SDC), 30 deg PMID:30377286
- CAALFM_C306370CA: null, heterozygous diploid, large-scale survey PMID:17604452
- CAALFM_CR03950WA: repressible, homozygous diploid, large-scale survey, under repressive conditions PMID:34764269
- IRO1: null, heterozygous diploid, classical genetics PMID:16237272; null, homozygous diploid, classical genetics
- GVP36: null, heterozygous diploid, large-scale survey PMID:17604452; null, haploid, large-scale survey, synthetic complete medium (SDC), 30 deg PMID:30377286
- C4_01330W_A: repressible, homozygous diploid, large-scale survey, under repressive conditions PMID:34764269
- CDC43: repressible, heterozygous diploid, large-scale survey, one allele is deleted and the other is placed under repressible Tet promoter PMID:14507372; null, heterozygous diploid, large-scale survey PMID:17604452; null, homozygous diploid, classical genetics, growth at late log phase reduced to 70% of wild type PMID:10633104
- CSH1 (Csh1p): null, homozygous diploid, classical genetics, wild-type growth rate PMID:11371521; null, haploid, large-scale survey, synthetic complete medium (SDC), 30 deg PMID:30377286
- VAC7: null, haploid, large-scale survey, synthetic complete medium (SDC), 30 deg PMID:30377286; null, homozygous diploid, systematic mutation set PMID:14663094
- CAALFM_C201870CA: null, homozygous diploid, systematic mutation set PMID:15964282; null, haploid, large-scale survey, synthetic complete medium (SDC), 30 deg PMID:30377286; repressible, homozygous diploid, large-scale survey, under repressive conditions PMID:34764269
- CAALFM_C101840CA: null, haploid, large-scale survey, synthetic complete medium (SDC), 30 deg PMID:30377286
- CYT1: null, heterozygous diploid, large-scale survey PMID:17604452; repressible, homozygous diploid, large-scale survey, under repressive conditions PMID:34764269
- CAALFM_C100630WA: null, haploid, large-scale survey, synthetic complete medium (SDC), 30 deg PMID:30377286; null, heterozygous diploid, large-scale survey PMID:17604452
- CAALFM_CR10020CA (uncharacterized protein): null, haploid, large-scale survey, synthetic complete medium (SDC), 30 deg PMID:30377286; repressible, homozygous diploid, large-scale survey, under repressive conditions PMID:34764269
- PRP19: null, haploid, large-scale survey, synthetic complete medium (SDC), 30 deg PMID:30377286; repressible, heterozygous diploid, large-scale survey PMID:38980041; null, heterozygous diploid, large-scale survey PMID:17604452
- TPO4: null, heterozygous diploid, large-scale survey PMID:17604452; null, haploid, large-scale survey, synthetic complete medium (SDC), 30 deg PMID:30377286
- RNR1: null, heterozygous diploid, classical genetics, heterozygous transposon insertion PMID:12773383; null, heterozygous diploid, large-scale survey PMID:17604452
- ZMS1: null, heterozygous diploid, large-scale survey PMID:17604452; null, haploid, large-scale survey, synthetic complete medium (SDC), 30 deg PMID:30377286; null, homozygous diploid, systematic mutation set PMID:15964282; 1 more
- EBP7: null, heterozygous diploid, large-scale survey PMID:17604452; null, haploid, large-scale survey, synthetic complete medium (SDC), 30 deg PMID:30377286
- CAALFM_C101860WA: repressible, homozygous diploid, large-scale survey, under repressive conditions PMID:34764269; null, heterozygous diploid, large-scale survey PMID:17604452; null, haploid, large-scale survey, synthetic complete medium (SDC), 30 deg PMID:30377286
- CAALFM_C107150WA: null, haploid, large-scale survey, synthetic complete medium (SDC), 30 deg PMID:30377286
- CDC54: null, heterozygous diploid, large-scale survey PMID:17604452
- FGR43: null, haploid, large-scale survey, synthetic complete medium (SDC), 30 deg PMID:30377286; null, heterozygous diploid, classical genetics, heterozygous transposon insertion PMID:12773383
- NAT2: null, heterozygous diploid, large-scale survey PMID:17604452; null, haploid, large-scale survey, synthetic complete medium (SDC), 30 deg PMID:30377286
- VTI1: null, heterozygous diploid, large-scale survey PMID:17604452
- SMF12: null, homozygous diploid, systematic mutation set PMID:14663094; null, heterozygous diploid, large-scale survey PMID:17604452; null, homozygous diploid, classical genetics PMID:38380913; 1 more
- CAALFM_C101190CA (N,N-dimethylaniline monooxygenase): null, heterozygous diploid, large-scale survey PMID:17604452; null, haploid, large-scale survey, synthetic complete medium (SDC), 30 deg PMID:30377286
- CAALFM_C603590CA: null, haploid, large-scale survey, synthetic complete medium (SDC), 30 deg PMID:30377286
- CAALFM_C100540CA: repressible, homozygous diploid, large-scale survey, under repressive conditions PMID:34764269
- HRT2: null, heterozygous diploid, large-scale survey PMID:17604452; null, haploid, large-scale survey, synthetic complete medium (SDC), 30 deg PMID:30377286
- SLP2: null, haploid, large-scale survey, synthetic complete medium (SDC), 30 deg PMID:30377286
- CAALFM_CR04880WA: null, heterozygous diploid, large-scale survey PMID:17604452; null, haploid, large-scale survey, synthetic complete medium (SDC), 30 deg PMID:30377286
- CAALFM_C208950WA: null, heterozygous diploid, large-scale survey PMID:17604452; null, haploid, large-scale survey, synthetic complete medium (SDC), 30 deg PMID:30377286
- NOT3: null, haploid, large-scale survey, synthetic complete medium (SDC), 30 deg PMID:30377286; null, homozygous diploid, classical genetics, independent insertion mutant isolates tested PMID:22359502; null, homozygous diploid, classical genetics, liquid YPD at 37 deg C, wild-type growth rate PMID:14500538
- CAALFM_C112150CA: null, haploid, large-scale survey, synthetic complete medium (SDC), 30 deg PMID:30377286
- HIP1 (Hip1p): null, homozygous diploid, classical genetics PMID:28028545; null, haploid, large-scale survey, synthetic complete medium (SDC), 30 deg PMID:30377286
- ECM4: null, homozygous diploid, systematic mutation set PMID:20543849; null, heterozygous diploid, large-scale survey PMID:17604452; null, haploid, large-scale survey, synthetic complete medium (SDC), 30 deg PMID:30377286; 1 more
- CAALFM_C201030WA: null, heterozygous diploid, large-scale survey PMID:17604452
- CAF16: null, heterozygous diploid, large-scale survey PMID:17604452; null, haploid, large-scale survey, synthetic complete medium (SDC), 30 deg PMID:30377286
- CAALFM_C500090CA: null, haploid, large-scale survey, synthetic complete medium (SDC), 30 deg PMID:30377286
- CAALFM_C104160CA: null, haploid, large-scale survey, synthetic complete medium (SDC), 30 deg PMID:30377286
- MKK2: null, heterozygous diploid, large-scale survey PMID:17604452; null, homozygous diploid, systematic mutation set PMID:14663094; null, haploid, large-scale survey, synthetic complete medium (SDC), 30 deg PMID:30377286; 1 more
- AVT4: null, haploid, large-scale survey, synthetic complete medium (SDC), 30 deg PMID:30377286; null, heterozygous diploid, large-scale survey PMID:17604452
- CAALFM_C404950WA: null, haploid, large-scale survey, synthetic complete medium (SDC), 30 deg PMID:30377286
- MRI1: null, haploid, large-scale survey, synthetic complete medium (SDC), 30 deg PMID:30377286
- CSK1 (mitogen-activated protein kinase): null, haploid, large-scale survey, synthetic complete medium (SDC), 30 deg PMID:30377286; repressible, homozygous diploid, large-scale survey, under repressive conditions PMID:34764269; null, homozygous diploid, classical genetics PMID:12549007; 3 more
- PUT2: null, haploid, large-scale survey, synthetic complete medium (SDC), 30 deg PMID:30377286; null, homozygous diploid, classical genetics PMID:37917600
- CAALFM_C110090CA: null, haploid, large-scale survey, synthetic complete medium (SDC), 30 deg PMID:30377286
- TES1: null, haploid, large-scale survey, synthetic complete medium (SDC), 30 deg PMID:30377286
- PGA18 (Pga18p): null, homozygous diploid, systematic mutation set PMID:20543849; null, haploid, large-scale survey, synthetic complete medium (SDC), 30 deg PMID:30377286; repressible, homozygous diploid, large-scale survey, under repressive conditions PMID:34764269
- ECM3: null, haploid, large-scale survey, synthetic complete medium (SDC), 30 deg PMID:30377286; null, homozygous diploid, classical genetics PMID:17873081
- RAD9: null, homozygous diploid, classical genetics PMID:17182857; null, haploid, large-scale survey, synthetic complete medium (SDC), 30 deg PMID:30377286
- CAALFM_C403850WA: null, heterozygous diploid, large-scale survey PMID:17604452; null, haploid, large-scale survey, synthetic complete medium (SDC), 30 deg PMID:30377286
- CAALFM_C400710WA: null, haploid, large-scale survey, synthetic complete medium (SDC), 30 deg PMID:30377286; null, heterozygous diploid, large-scale survey PMID:17604452
- CAALFM_C112280CA: null, homozygous diploid, systematic mutation set PMID:14663094
- CBR1: null, heterozygous diploid, large-scale survey PMID:17604452
- HMA1: null, homozygous diploid, systematic mutation set PMID:20543849; null, haploid, large-scale survey, synthetic complete medium (SDC), 30 deg PMID:30377286; null, homozygous diploid, classical genetics PMID:38587411; 1 more
- CAALFM_C304130WA: null, haploid, large-scale survey, synthetic complete medium (SDC), 30 deg PMID:30377286
- ACS1: null, homozygous diploid, classical genetics PMID:18689527; null, haploid, large-scale survey, synthetic complete medium (SDC), 30 deg PMID:30377286
- CAALFM_C208260WA: null, haploid, large-scale survey, synthetic complete medium (SDC), 30 deg PMID:30377286
- FGR15: null, homozygous diploid, classical genetics PMID:16552442; null, homozygous diploid, systematic mutation set PMID:15964282; repressible, homozygous diploid, large-scale survey, under repressive conditions PMID:34764269; 1 more
- CAALFM_C701940CA: null, haploid, large-scale survey, synthetic complete medium (SDC), 30 deg PMID:30377286
- CAALFM_C114560CA: null, haploid, large-scale survey, synthetic complete medium (SDC), 30 deg PMID:30377286
- CAALFM_CR07220CA: null, haploid, large-scale survey, synthetic complete medium (SDC), 30 deg PMID:30377286; null, heterozygous diploid, large-scale survey PMID:17604452
- MDL1: repressible, homozygous diploid, large-scale survey, under repressive conditions PMID:34764269; null, heterozygous diploid, large-scale survey PMID:17604452; null, haploid, large-scale survey, synthetic complete medium (SDC), 30 deg PMID:30377286
- HOS1 (histone deacetylase): null, homozygous diploid, classical genetics PMID:19555456; null, heterozygous diploid, large-scale survey PMID:17604452; null, haploid, large-scale survey, synthetic complete medium (SDC), 30 deg PMID:30377286
- CZF1: null, homozygous diploid, classical genetics PMID:19463063; null, homozygous diploid, classical genetics PMID:17880264; null, homozygous diploid, classical genetics PMID:10564506; 7 more
- HGT16: null, heterozygous diploid, large-scale survey PMID:17604452; null, haploid, large-scale survey, synthetic complete medium (SDC), 30 deg PMID:30377286
- CAALFM_C703140WA: null, homozygous diploid, systematic mutation set PMID:20543849; null, haploid, large-scale survey, synthetic complete medium (SDC), 30 deg PMID:30377286
- CTR1: null, homozygous diploid, classical genetics PMID:12777486; repressible, homozygous diploid, large-scale survey, under repressive conditions PMID:34764269
- CAALFM_C403700WA: null, haploid, large-scale survey, synthetic complete medium (SDC), 30 deg PMID:30377286; null, heterozygous diploid, large-scale survey PMID:17604452
- CAALFM_C306550CA: null, haploid, large-scale survey, synthetic complete medium (SDC), 30 deg PMID:30377286
- CAALFM_C204170CA: null, haploid, large-scale survey, synthetic complete medium (SDC), 30 deg PMID:30377286
- CAALFM_C105150CA: null, haploid, large-scale survey, synthetic complete medium (SDC), 30 deg PMID:30377286
- SEC2 (guanine nucleotide exchange factor): null, heterozygous diploid, large-scale survey PMID:17604452
- SNQ2: null, haploid, large-scale survey, synthetic complete medium (SDC), 30 deg PMID:30377286; null, homozygous diploid, systematic mutation set PMID:20543849; null, heterozygous diploid, large-scale survey PMID:17604452
- CMP1: null, heterozygous diploid, large-scale survey PMID:17604452; null, homozygous diploid, classical genetics PMID:18708562; null, haploid, large-scale survey, synthetic complete medium (SDC), 30 deg PMID:30377286; 4 more
- INP54: null, haploid, large-scale survey, synthetic complete medium (SDC), 30 deg PMID:30377286
- PGA19: null, homozygous diploid, systematic mutation set PMID:14663094; null, haploid, large-scale survey, synthetic complete medium (SDC), 30 deg PMID:30377286; repressible, homozygous diploid, large-scale survey, under repressive conditions PMID:34764269
- ECM14: null, homozygous diploid, systematic mutation set PMID:20543849; null, haploid, large-scale survey, synthetic complete medium (SDC), 30 deg PMID:30377286; null, heterozygous diploid, large-scale survey PMID:17604452; 1 more
- PPZ1: null, homozygous diploid, classical genetics PMID:18708562; null, homozygous diploid, classical genetics PMID:22343349; null, heterozygous diploid, large-scale survey PMID:17604452; 1 more
- BIG1: null, heterozygous diploid, large-scale survey PMID:17604452; null, homozygous diploid, classical genetics PMID:16552067
- CAALFM_C601050WA: null, heterozygous diploid, large-scale survey PMID:17604452
- CAALFM_CR09570WA: null, haploid, large-scale survey, synthetic complete medium (SDC), 30 deg PMID:30377286
- PUS4: null, haploid, large-scale survey, synthetic complete medium (SDC), 30 deg PMID:30377286; null, heterozygous diploid, large-scale survey PMID:17604452
